Organism: Homo sapiens
Source: Enrichr library PFOCR Pathways 2023
Set type: genes read from a pathway figure of a published paper
Resource: https://pfocr.wikipathways.org/

Genes (20):
PDK1 PFKFB1 ME1 MDH1 PDK2 IDH1 LDHA FLNB PGD ACLY GPD2 PRPS2 OGDH ACACA HK2 ACAT1 GLUD1 FH SDHA ACO1

Gene set: PMC4131144 F5
Study: PMC4131144
